microRNA set: regulation of fatty acid metabolic process (GO:0019217)
Species: Mus musculus
Database: miEAA, GO Annotations indirect mature

microRNAs (31):
- mmu-let-7b-5p
- mmu-miR-10a-5p
- mmu-miR-10b-5p
- mmu-miR-1192
- mmu-miR-124-3p
- mmu-miR-129-5p
- mmu-miR-15a-5p
- mmu-miR-17-5p
- mmu-miR-181a-5p
- mmu-miR-19b-3p
- mmu-miR-203-3p
- mmu-miR-217-5p
- mmu-miR-22-3p
- mmu-miR-224-5p
- mmu-miR-24-3p
- mmu-miR-27a-5p
- mmu-miR-297a-5p
- mmu-miR-29a-3p
- mmu-miR-29b-3p
- mmu-miR-29c-3p
- mmu-miR-301b-3p
- mmu-miR-3064-3p
- mmu-miR-340-5p
- mmu-miR-34b-5p
- mmu-miR-362-5p
- mmu-miR-467b-5p
- mmu-miR-467e-5p
- mmu-miR-467h
- mmu-miR-495-3p
- mmu-miR-501-5p
- mmu-miR-541-5p
